Organism: Homo sapiens
Source: Gene Ontology annotations
Aspect: cellular component
Evidence codes: IBA biological aspect of ancestor; IEA electronic annotation

Genes annotated directly (1):
- SNRPC (small nuclear ribonucleoprotein polypeptide C): part of, IEA

Genes annotated directly: part of, IBA (4):
- PRPF39 (pre-mRNA processing factor 39)
- SNRPD1 (small nuclear ribonucleoprotein D1 polypeptide)
- SNRPD3 (small nuclear ribonucleoprotein D3 polypeptide)
- U2AF2 (U2 small nuclear RNA auxiliary factor 2)

GO term: commitment complex
A spliceosomal complex that is formed by association of the U1 snRNP with the 5' splice site of an unspliced intron in an RNA transcript.
Identifier: GO:0000243
Parent terms: is a U2-type spliceosomal complex
